Organism: Danio rerio
Source: FishEnrichr library Phenotype GeneRIF
Set type: genes linked to the term through PubMed papers that mention both

Genes (11):
100885852, cyp2aa9, dre-mir-132-1, dre-mir-132-2, dre-mir-212, igf3, nr4a2b, nr4a3, oprm1, ptger3, rab5aa

Gene set: protein kinase A signaling
